TG(18:2(9Z,12Z)/20:4(8Z,11Z,14Z,17Z)/20:5(5Z,8Z,11Z,14Z,17Z))
Homo sapiens, Harmonizome dataset HMDB Metabolites of Enzymes

Link: http://www.hmdb.ca/metabolites/HMDB52782
Set type: metabolite
Association: protein-metabolite associations by manual literature curation
Measurement: association by literature curation

Genes (34):
DGAT1 MOGAT1 MOGAT2 LIPE PNLIPRP1 MGLL CES1 P4HB DGAT2 PLB1 LIPC CD36 APOA4 CEL PNLIPRP2 LPL APOA1 CPT1A LIPG PNPLA4 APOA5 APOE CPT1B MOGAT3 LIPF
CETP MTTP PNLIP PNPLA3 APOC3 LIPA SLC27A1 APOB CPT2
